# Graves Disease

Organism: Homo sapiens
Source: DisGeNET, curated associations
Class: Disease or Syndrome

Associated genes (9):
- TSHR (thyroid stimulating hormone receptor): score 0.50; CTD; 2 papers
- PTPN22 (protein tyrosine phosphatase non-receptor type 22): score 0.50; CTD; 1 papers
- FCRL3 (Fc receptor like 3): score 0.48; CTD; 1 papers
- CTLA4 (cytotoxic T-lymphocyte associated protein 4): score 0.40; CTD; 3 papers
- IFIH1 (interferon induced with helicase C domain 1): score 0.36; CTD; 1 papers
- GC (GC vitamin D binding protein): score 0.32; CTD; 1 papers
- RNASET2 (ribonuclease T2): score 0.32; CTD; 1 papers
- B3GNT2 (UDP-GlcNAc:betaGal beta-1,3-N-acetylglucosaminyltransferase 2): score 0.32; CTD; 1 papers
- ARID5B (AT-rich interaction domain 5B): score 0.32; CTD; 1 papers

UMLS: C0018213
